Organism: Rattus norvegicus
Source: Gene Ontology annotations
Aspect: molecular function
Evidence codes: IBA biological aspect of ancestor; IDA direct assay; IEA electronic annotation; IMP mutant phenotype; IPI physical interaction; ISO sequence orthology; ISS sequence or structural similarity

Genes annotated directly (13):
- Cacna1c (calcium voltage-gated channel subunit alpha1 C): enables, IPI with Eif3e-ps1 PMID:23737983
- Eif2b4: enables, IDA PMID:9446619
- Eif2b5: enables, IMP PMID:11500362; IDA PMID:9446619; IEA; IBA
- Eif3b: enables, IEA
- Eif3c: enables, IEA
- Eif3f: enables, IEA; IBA; ISO
- Eif4ebp1: enables, IPI with RGD:732833 PMID:11865047; ISO
- Gle1 (GLE1 RNA export mediator): enables, IBA
- Gle1l1 (GLE1 RNA export mediator like 1): enables, IBA
- Rps19 (ribosomal protein S19): enables, IPI with Eif2s1 PMID:3384085
- Rps24 (ribosomal protein S24): enables, IPI with Eif2s1 PMID:3384085
- Rps3a (ribosomal protein S3a): enables, IPI with Eif2s1 PMID:3384085
- Trim32 (tripartite motif-containing 32): enables, ISS; ISO

Genes annotated directly: enables, IEA; ISO (4):
Eif3m, Larp1, Tbl2, Zpr1

Genes annotated directly: enables, ISO (5):
Celf1 Ddx3x Fmr1 Lin28a Syt11

Further genes annotated to more specific terms (10):
Angel1, Eif4e, Eif4ebp2, Eif4ebp3, Eif4g1, Eif5, Hhex, Nck1, Ppp1r15a, Ppp1r15b

GO term: translation initiation factor binding
Binding to a translation initiation factor, any polypeptide factor involved in the initiation of ribosome-mediated translation.
Identifier: GO:0031369
Parent terms: is a protein binding
Child terms with annotated genes: eukaryotic initiation factor 4E binding (8); eukaryotic initiation factor 4G binding (1); eukaryotic initiation factor eIF2 binding (4)
